MZP-54
Homo sapiens, Probes & Drugs

Targets (6):
- BRD2 (bromodomain containing 2): degrader
- BRD3 (bromodomain containing 3): degrader; cellular pActivity 7.3
- BRD4 (bromodomain containing 4): biochemical pActivity 6.64
- ELOB (elongin B): biochemical pActivity 6.98
- ELOC (elongin C): biochemical pActivity 6.98
- VHL (von Hippel-Lindau tumor suppressor): biochemical pActivity 6.98
